Organism: Danio rerio
Source: Alliance of Genome Resources disease annotations
Evidence codes: IEA electronic annotation

Associated genes (2):
- sox9a (SRY-box transcription factor 9a): implicated via orthology, IEA based on SOX9 (Hsa)
- sox9b (SRY-box transcription factor 9b): implicated via orthology, IEA based on SOX9 (Hsa)

Disease: 46,XY sex reversal 10
A 46 XY sex reversal characterized by an XY karyotype, phenotypically female genitalia and failure to develop secondary sexual characteristics at puberty including menstruation that has material basis in heterozygous deletion of a region upstream of the SOX9 gene on chromosome 17q24.
Identifier: DOID:0111775
Synonyms: chromosome 17q24 deletion syndrome; SRXY10
Parent terms: is a autosomal dominant disease; is a chromosomal deletion syndrome; is a 46,XY complete gonadal dysgenesis
